positive regulation of calcium ion import across plasma membrane
Candida albicans SC5314, Gene Ontology annotations

Any process that activates or increases the frequency, rate or extent of calcium ion import across plasma membrane.

Identifier: GO:1905665
Synonyms: up regulation of calcium ion import across plasma membrane; up-regulation of calcium ion import across plasma membrane; upregulation of calcium ion import across plasma membrane
Parent terms: is a positive regulation of calcium ion import; is a positive regulation of calcium ion transmembrane transport; is a regulation of calcium ion import across plasma membrane
Regulates: positively regulates calcium ion import across plasma membrane
Aspect: biological process
Evidence codes: IEA electronic annotation

Genes annotated directly (1):
- MKC1 (mitogen-activated serine/threonine-protein kinase): acts upstream of or within, IEA
